Organism: Escherichia coli K-12
Source: Gene Ontology annotations
Aspect: molecular function
Evidence codes: IMP mutant phenotype

Genes annotated directly (1):
- wzyE (enterobacterial common antigen polymerase): enables, IMP PMID:16199561

GO term: polysaccharide binding
Binding to a polysaccharide, a polymer of many (typically more than 10) monosaccharide residues linked glycosidically.
Identifier: GO:0030247
Parent terms: is a carbohydrate binding
